Organism: Homo sapiens
Source: Enrichr library Rummagene kinases
Set type: gene sets mined from supplementary tables of open-access papers
Resource: https://rummagene.com/

Genes (550):
ABL2, ACACA, ACAD8, ACO1, ACSL3, ACSL6, ACTB, ACTG1, ACTG2, ACVR1B, ACVR2A, ADAM10, ADCY1, ADGRL2, AFDN, AFF4, AHCTF1, AHNAK, AHR, AKAP9, AKT1, AKT2, AKT3, ALK, ALMS1,
AMER1, ANK3, APAF1, APC, AQR, AR, ARAP3, ARFGAP1, ARFGAP3, ARFGEF1, ARFGEF2, ARHGAP26, ARHGAP29, ARHGAP35, ARHGEF2, ARHGEF6, ARID1A, ARID1B, ARID2, ARID4A, ARID4B, ARID5B, ASCL1, ASCL4, ASH1L,
ASPM, ASXL1, ATF1, ATIC, ATM, ATP6AP2, ATR, ATRX, AXIN1, AXIN2, AXL, B2M, BAP1, BAZ2B, BCL11A, BCL2L1, BCLAF1, BCOR, BLM, BMAL1, BMPR2, BNC2, BPTF, BRAF, BRCA1,
BRCA2, BRWD1, CAD, CAPN7, CARM1, CASP1, CASP8, CAST, CAT, CBFB, CCAR1, CCDC6, CCND1, CCND3, CCNE1, CCT5, CD74, CDC27, CDC73, CDH1, CDK12, CDK4, CDK5, CDK6, CDKN1A,
CDKN1B, CDKN2A, CEBPA, CEP290, CHD1L, CHD3, CHD4, CHD6, CHD8, CHD9, CHEK1, CHEK2, CIC, CIITA, CLASP2, CLCC1, CLOCK, CLSPN, CLTC, CNOT1, CNOT3, CNOT4, CNTNAP1, COL1A1, COL22A1,
COPS2, CRACD, CREBBP, CRNKL1, CRTC3, CSDE1, CSF1R, CSNK1G3, CSNK2A1, CSNK2A3, CTCF, CTNNB1, CTNND1, CTTN, CUL1, CUL2, CUL3, CUX1, CYLD, CYTH4, DDX3X, DDX5, DEPDC1B, DHX15, DHX35,
DHX9, DICER1, DIS3, DLG1, DNMT1, DNMT3A, DNMT3B, EEF1A1, EEF1A1P5, EEF1B2, EFTUD2, EGFR, EIF1AX, EIF1AY, EIF2AK3, EIF4A2, EIF4G1, EIF4G3, ELF1, ELF3, ELF4, EML4, EP300, EPC1, EPHA1,
EPHA2, EPHA4, EPHB2, ERBB2, ERBB3, ERBIN, ERCC1, ERCC2, ERG, ESR1, ETS1, ETV1, ETV4, ETV5, EWSR1, EZH2, EZR, F8, FAF1, FANCI, FAS, FAT1, FAT2, FBXO11, FBXW7,
FGF1, FGF10, FGF14, FGF19, FGF2, FGF23, FGF3, FGF4, FGF5, FGF6, FGF7, FGF8, FGF9, FGFR1, FGFR2, FGFR3, FGFR4, FIP1L1, FKBP5, FLI1, FLT1, FLT3, FMN2, FMR1, FN1,
FOXA1, FOXA2, FOXP1, FPR1, FRG1, FUBP1, FUS, FXR1, G3BP1, G3BP2, GATA3, GNA11, GNAI1, GNAS, GNG2, GOLGA5, GPS2, GPSM2, HCFC1, HDAC3, HDAC9, HGF, HLF, HNF1A, HRAS,
HSP90AA1, HSP90AA4P, HSP90AB1, HSP90AB3P, HSPA8, IDH1, IDH2, ING1, INPP4A, INPPL1, IREB2, IRF2, IRF6, IRF7, IRS2, ITGA9, ITSN1, JAK2, JMY, KALRN, KAT6B, KDM5C, KDM6A, KDR, KEAP1,
KIF5B, KIT, KLF4, KLF6, KMT2A, KMT2C, KMT2D, KRAS, LAMA2, LAMP1, LCP1, LDHA, LIMA1, LNPEP, LRP6, LRPPRC, MACF1, MAGI2, MAP2K1, MAP2K4, MAP3K1, MAP3K11, MAP3K4, MAP4K1, MAP4K3,
MASTL, MAT2A, MAX, MCL1, MCM3, MCM8, MDM2, MDM4, MECOM, MED12, MED17, MED23, MED24, MEF2C, MEN1, MET, MFNG, MGA, MGMT, MLH1, MLH3, MLLT3, MMP2, MNDA, MRTFA,
MSH2, MSR1, MTOR, MUC20, MYB, MYCN, MYD88, MYH10, MYH11, MYH14, MYH9, NAP1L1, NCF2, NCK1, NCKAP1, NCOR1, NCOR2, NDRG1, NEDD4L, NEUROD1, NF1, NF2, NFATC4, NFE2L2, NKX2-1,
NKX3-1, NOTCH1, NOTCH2, NOTCH3, NOTCH4, NPM1, NR2F2, NR4A2, NRAS, NRG1, NSD1, NSD2, NSD3, NTN4, NTRK1, NTRK2, NTRK3, NUP107, NUP93, NUP98, NUTM1, PABPC1, PABPC3, PAX3, PAX5,
PAX7, PBRM1, PCBP1, PCDH18, PCSK5, PCSK6, PDE4DIP, PDGFRA, PDGFRB, PER1, PGR, PHF6, PIK3C2B, PIK3CA, PIK3CB, PIK3R1, PIK3R3, PIP5K1A, PLCB1, PLCG1, PLXNA1, PLXNB2, POLR2B, POM121, POM121B,
POM121C, PPARG, PPM1D, PPP2R1A, PPP2R5A, PPP2R5C, PPP6C, PRKAR1A, PRKCZ, PRPF8, PRRX1, PSIP1, PSMA6, PSMD11, PSME3, PTCH1, PTEN, PTGFRN, PTGS1, PTPN11, PTPRF, PTPRU, PYHIN1, RAC1, RAD21,
RAD23B, RAF1, RASA1, RASA2, RASGRP1, RB1, RBBP7, RBL2, RBM10, RBM5, RET, RFC4, RGS3, RGS7, RHEB, RHOA, RHOT1, RICTOR, RIT1, ROBO2, ROS1, RPGR, RPL22, RPL5, RPS6KB1,
RTN4, RUNX1, SCAI, SEC24D, SEC31A, SETD2, SETDB1, SF3A3, SF3B1, SFPQ, SH2B3, SHMT1, SIN3A, SLC34A2, SMAD2, SMAD4, SMARCA1, SMARCA4, SMARCB1, SMC1A, SMO, SMURF2, SOS1, SOS2, SOX17,
SOX2, SOX9, SPOP, SPRR3, SPTAN1, SRGAP1, SRGAP3, STAG1, STAG2, STARD13, STIP1, STK11, STK4, SUZ12, SVEP1, SYK, SYNCRIP, TAF1, TAF1L, TAOK1, TAOK2, TBL1XR1, TBX3, TCF12, TCF4,
TCF7L2, TENT5C, TERT, TET2, TFDP1, TFDP2, TFDP3, TFRC, TGFBR2, THRAP3, TJP1, TJP2, TMPRSS2, TNFAIP3, TNPO1, TNPO2, TOM1, TP53, TP53BP1, TP63, TP73, TRERF1, TRIM24, TRIO, TRIP10,
TSC1, TSC2, TWIST1, TXNIP, U2AF1, UPF3B, VHL, VIM, WASF3, WIPF1, WNK1, WNT5A, WT1, XPO1, XRN1, YBX1, ZC3H11A, ZC3H11B, ZFHX3, ZFP36L1, ZFP36L2, ZMYM2, ZNF292, ZNF638, ZNF750

Set: PMC6462862-41388 2018 536 MOESM2 ESM.xlsx-Pan-Cancer Driver Genes-ABL1 ABL1
Study: PMC6462862
